Organism: Homo sapiens
Source: Enrichr library Orphanet Augmented 2021
Set type: genes associated with a disease
Resource: http://www.orphadata.org/

Genes (102):
AC007325 AGRN ARHGAP39 ARHGEF16 ASPG ASS1 BAIAP2 BCAM BOK C11orf52 C1orf226 C2orf72 CACFD1 CADM4 CAMSAP3 CBLC CDC42EP4 CDH1 CDS1 CEP170B CGN CHPF CKMT1A CLDN3 CNOT12
COBL CRB3 CXADR DAB2IP DDR1 DHCR24 EFNA1 ENTPD2 ENTPD8 EPB41L4B EPHX1 EPPK1 EPS8L2 ERBB2 ERBB3 ESRP2 FAM110C FBXO2 FGFR2 FGFR3 GOLT1A GPRC5C GPRIN2 GRB7 HACL2
HS6ST1 HSD11B2 IGSF9 ITPKC KIF12 KLHDC7A KRT19 LAD1 LAMA5 LSR MAL2 MAPK15 MMP15 MYH14 MYO5B NGEF NHSL3 NR2F6 NTN1 PCDH1 PLEKHA7 PLXNB1 POR PPL PRKCZ
PRSS8 PTPRF PTPRU RAB25 RAP1GAP RIPK4 RTKN S100A14 SACK1H SCNN1A SDC1 SHC2 SLC44A3 SOWAHB SOX13 SPTBN2 STARD10 SYT7 TJP3 TMEM125 TMEM37 TOX3 TSPAN6 VWA1 WFDC2
WNK2 WWC1

Set: Antley-Bixler syndrome ORPHA:83
